GO term: nuclear glucocorticoid receptor binding
Species: Bos taurus
Database: Gene Ontology annotations
Description: Binding to a nuclear glucocorticoid receptor.
Identifier: GO:0035259
Parent terms: is a nuclear receptor binding
Aspect: molecular function
Evidence codes: IBA biological aspect of ancestor; IEA electronic annotation

Genes annotated directly (4):
- NR4A1 (nuclear receptor subfamily 4 group A member 1): enables, IBA
- NR4A2 (nuclear receptor subfamily 4 group A member 2): enables, IBA
- NR4A3 (nuclear receptor subfamily 4 group A member 3): enables, IBA
- NRIP1 (nuclear receptor interacting protein 1): enables, IBA; IEA

Genes annotated directly: enables, IEA (4):
YWHAH TACC1 SMAD3 STAT5B
